mitotic DNA replication preinitiation complex assembly
Aspergillus nidulans FGSC A4, Gene Ontology annotations

Any DNA replication preinitiation complex assembly that is involved in mitotic cell cycle.

Identifier: GO:1902977
Synonyms: DNA replication preinitiation complex formation involved in mitotic cell cycle; pre-IC complex assembly involved in mitotic cell cycle
Parent terms: is a DNA replication preinitiation complex assembly; is a mitotic cell cycle process; part of mitotic DNA replication
Aspect: biological process
Evidence codes: IBA biological aspect of ancestor; IEA electronic annotation

Genes annotated directly (3):
- ANIA_00872 (DNA replication initiation factor CDC45): involved in, IBA; IEA
- ANIA_03450 (serine/threonine protein kinase CDC7): involved in, IEA
- sld2 (protein sld2): involved in, IBA
